# metformin pharmacokinetics pathway

Organism: Rattus norvegicus
Source: Rat Genome Database Pathway Ontology annotations
Evidence codes: ISO sequence orthology

The pathway of processing - absorption, distribution, metabolism or elimination - of metformin, an anti-diabetic drug used in the treatment of type 2 diabetes mellitus. Metformin is widely distributed in various tissues. Meformin is excreted unchanged and several transporters are involved in its tissue uptake and elimination. Genetic variations can result in changes in the availability of the drug.

Genes annotated directly (6):
- Slc22a1 (solute carrier family 22 member 1): ISO PMID:22722338
- Slc22a2 (solute carrier family 22 member 2): ISO PMID:22722338
- Slc22a3 (solute carrier family 22 member 3): ISO PMID:22722338
- Slc29a4 (solute carrier family 29 member 4): ISO PMID:22722338
- Slc47a1 (solute carrier family 47 member 1): ISO PMID:22722338
- Slc47a2 (solute carrier family 47 member 2): ISO PMID:22722338

Identifier: PW:0001489
Parent terms: is a metformin drug pathway
